# coronary thrombosis

Organism: Homo sapiens
Source: Alliance of Genome Resources disease annotations
Evidence codes: IAGP association of genotype and phenotype

Coagulation of blood in any of the CORONARY VESSELS. The presence of a blood clot (THROMBUS) often leads to MYOCARDIAL INFARCTION.

Associated genes (1):
- GP6 (glycoprotein VI platelet): implicated, IAGP PMID:15306180

Identifier: DOID:11847
Synonyms: coronary artery thrombosis; coronary thromboses
Parent terms: is a thrombosis; is a coronary artery disease
